Organism: Homo sapiens
Source: miEAA, NPInter mature

microRNAs (3):
- hsa-miR-199a-5p
- hsa-miR-199b-5p
- hsa-miR-3129-5p

microRNA set: PPT2
